Noonan syndrome 3
Mus musculus, Alliance of Genome Resources disease annotations

A Noonan syndrome that has material basis in heterozygous mutation in the KRAS gene.

Identifier: DOID:0060581
Synonyms: NS3
Parent terms: is a autosomal dominant disease; is a Noonan syndrome
Evidence codes: IEA electronic annotation; TAS traceable author statement

Associated genes (3):
- Kras (Kras proto-oncogene, GTPase): implicated, TAS (Kras<tm4.1Bbd>) PMID:25359213 | implicated via orthology, IEA based on KRAS (Hsa), Ras85D (Dme)
- Hras (Hras proto-oncogene, GTPase): implicated via orthology, IEA based on Ras85D (Dme)
- Nras (Nras proto-oncogene, GTPase): implicated via orthology, IEA based on Ras85D (Dme)
